Organism: Canis lupus familiaris
Source: Gene Ontology annotations
Aspect: molecular function
Evidence codes: IEA electronic annotation; ISS sequence or structural similarity

Genes annotated directly (4):
- AQP1 (aquaporin 1): enables, ISS; IEA
- AQP2 (aquaporin 2): enables, IEA
- SLC14A1 (solute carrier family 14 member 1): enables, IEA
- SLC4A11 (solute carrier family 4 member 11): enables, IEA

Further genes annotated to more specific terms (10):
A0A8I3S379, AQP9, AQP6, AQP3, AQP8, MIP, AQP11, AQP4, AQP10, AQP7

GO term: water transmembrane transporter activity
Enables the transfer of water (H2O) from one side of a membrane to the other.
Identifier: GO:0005372
Parent terms: is a transmembrane transporter activity
Child terms with annotated genes: water channel activity (12)
